Organism: Homo sapiens
Source: Enrichr library DepMap CRISPR GeneDependency CellLines 2023
Set type: genes whose CRISPR knockout reduces the fitness of a cancer cell line
Resource: https://depmap.org/

Genes (492):
AARS2, ABHD11, ABHD15, ABHD17A, ACD, ACSL3, ACVR2B, ADAMTSL4, ADAT2, ADAT3, ADSS2, AIFM1, AKIRIN1, AKR1B15, ALDH9A1, ANKRD11, ANKRD17, AQP12B, ARHGAP11A, ARHGAP21, ARID2, ARMC5, ARPP19, ASCC3, ASH1L,
ATP5IF1, ATP5MC2, ATXN10, B3GNT4, BCL2L12, BCS1L, BET1, BRD7, BRD9, BRMS1, BRPF1, BTAF1, C17orf58, C18ORF21, C9orf78, CA5A, CABP4, CAD, CADM4, CANT1, CARM1, CBLL1, CCDC12, CCDC144A, CCDC47,
CCDC78, CCNC, CCND2, CD2BP2, CDC25A, CDCA3, CDIN1, CDK5RAP3, CDK6, CDK8, CDS2, CELF1, CEND1, CENPO, CENPP, CENPQ, CEP135, CEP43, CEP55, CEP85, CEP97, CEPT1, CHCHD3, CHTF8, CIT,
CNN2, CNOT2, CNOT9, COG6, COG7, COX18, COX5B, COX6B1, COX6C, COXFA4, CRAMP1, CREB1, CSH2, CSTF2, CTC1, CUL2, CWC25, CYFIP1, CYP27B1, DCP2, DCPS, DDA1, DDI2, DDX1, DDX28,
DET1, DHODH, DHX30, DICER1, DLD, DLST, DNAJC2, DOLK, DOT1L, DRAP1, DROSHA, DSCC1, EAF1, EDC4, EDF1, EED, EEFSEC, EFNA3, EIF3K, EIF3L, EIF5B, ELOF1, EMC1, EMC4, ENHO,
ENO1, ENSA, EPN2, ERCC6L, EXOC7, EZH2, FAM91A1, FANCD2, FANCI, FBLIM1, FDX1, FOXG1, FOXM1, FREY1, G6PD, GALNS, GATC, GCN1, GCSH, GDF1, GET1, GET4, GFM1, GGT5, GLMN,
GLRX3, GLRX5, GMNN, GOLGA8M, GOLGA8R, GOT2, GPI, GRSF1, GSDMA, GSTP1, GTF2I, H2BC17, H3C11, HDGFL2, HEMK2, HES7, HEXIM1, HIC2, HIGD1B, HIGD2A, HIKESHI, HLX, HNRNPA1, HNRNPA1L2, HOXB3,
HSF1, HSPA14, HUS1, IER3IP1, IMMT, IMPDH2, INTS13, INTS14, INTS15, ISCA1, JMJD6, KATNB1, KCNG1, KCTD10, KDM4A, KDM8, KDSR, KEAP1, KIAA2013, KIF14, KLF16, KLHL11, KMT2E, KMT5B, KNTC1,
KPNA2, KRT71, KRTAP12-4, KRTAP5-3, LAGE3, LAMTOR4, LARP7, LCMT1, LCN10, LDB1, LGALS9, LHX8, LIAS, LIN54, LLPH, LMNB1, LRRC37A3, LSM12, LYPLA2, MAP4K4, MAPRE1, MARCHF6, MBNL1, MBTPS2, MCMBP,
MED10, MED15, MED16, MED19, MED24, MED25, METTL1, MIB1, MICOS10, MINDY2, MIOS, MIPEP, MIX23, MMGT1, MPHOSPH8, MPPE1, MRE11, MRPL12, MRPL20, MRPL22, MRPL23, MRPL24, MRPL28, MRPL3, MRPL47,
MRPS15, MRPS17, MRPS18C, MRPS26, MRPS30, MRPS35, MSI1, MTF1, MUC20, MXRA7, MYBL2, MYL4, MYRF, NAA35, NAA40, NACA2, NASP, NCDN, NDE1, NDUFB4, NDUFS3, NEUROG1, NF2, NFATC2IP, NFIB,
NFIC, NIPBL, NME2, NMNAT1, NOSIP, NR2C2AP, NSD2, NSMCE2, NSMCE4A, NUP188, NUP37, NUP42, NXT1, OBSL1, ODF1, OGA, OR5K3, OR9Q2, ORC3, ORMDL3, OTUB1, OTX2, P3H4, PABIR1, PALB2,
PATZ1, PDCD10, PDCD6IP, PGM5, PHF12, PHIP, PHOX2A, PIK3R2, PLEKHM1, PNISR, PNKP, POLR1G, POU2F1, PPIH, PPP1R35, PPP4R3A, PRAMEF18, PRDM10, PRKRIP1, PRORP, PRPF39, PRRC2A, PSME1, PSMG1, PSTK,
PTCH2, PTGES3, PTTG1, PUS7, PYM1, QRICH1, QRSL1, RAB5IF, RAD51B, RANBP1, RANBP3, RBIS, RBM10, RBM12, RBM15, RBM18, RBM5, RCOR2, RFC1, RFWD3, RGP1, RNASEH2A, RNASEH2C, RNF168, RNF40,
RPP25L, RPRD2, RRAGA, RSAD1, RSRC2, RTTN, SCYL1, SDHAF1, SDHAF2, SDHB, SEC24C, SEC62, SEPHS1, SEPHS2, SEPSECS, SETD5, SFR1, SH3PXD2A, SINHCAF, SIVA1, SIX1, SKIC2, SLC15A3, SLC16A1, SLC25A19,
SLC25A41, SLC2A1, SLC30A9, SLC35G3, SLC3A2, SLC6A9, SLX4, SLX9, SMAD4, SMARCA4, SMARCC1, SMARCD1, SMIM3, SMS, SMYD5, SNRNP48, SNRPA, SNTA1, SPATA31A7, SPTAN1, SRD5A3, SRRD, SSX3, STAC2, STAG2,
STARD7, STN1, STXBP1, SUCLA2, SULT1A1, SUPT20H, SUZ12, SVBP, SYNCRIP, TADA2B, TAF13, TAF5L, TAF6L, TBC1D10C, TBL1XR1, TBR1, TEDC1, TEFM, TEN1, TEX14, TGFBR1, TIPRL, TK1, TMCO6, TMEM167A,
TMEM178A, TMEM69, TMX2, TNNC2, TNPO1, TOX4, TPM2, TPRKB, TRA2A, TRAPPC2L, TRMT61A, TRNAU1AP, TROAP, TSC22D2, TSEN34, TSLIG3B, TTC14, TUBB3, TUBD1, TUBE1, TUBG2, TXNRD1, UBA6, UBAP2L, UBE2H,
UBE2T, UBE4B, UBR5, UGP2, UMPS, UQCR10, UQCR11, USP1, USP14, USP15, USP17L13, UTP14A, VDAC2, VEZT, VPS52, VPS53, VPS54, VTI1B, WAC, WDR4, WIPF2, WRN, XRCC2, YEATS2, ZBTB18,
ZC3H13, ZC3H4, ZDHHC18, ZEB1, ZFAND5, ZMYND8, ZNF208, ZNF217, ZNF468, ZNF511, ZNF559, ZNF568, ZNF593, ZNF622, ZNF91, ZNHIT1, ZRANB2

Set: D283 Med
